Organism: Homo sapiens
Source: Enrichr library DisGeNET
Set type: genes associated with a disease
Resource: https://www.disgenet.org

Genes (40):
- ARC (activity regulated cytoskeleton associated protein)
- BCL2 (BCL2 apoptosis regulator)
- BLM (BLM RecQ like helicase)
- CASP8 (caspase 8)
- CD34 (CD34 molecule)
- CDH13 (cadherin 13)
- CRYAA (crystallin alpha A)
- ERCC6 (ERCC excision repair 6, chromatin remodeling factor)
- F3 (coagulation factor III, tissue factor)
- GC (GC vitamin D binding protein)
- GSTK1 (glutathione S-transferase kappa 1)
- GSTM1 (glutathione S-transferase mu 1)
- GSTT1 (glutathione S-transferase theta 1)
- HLA-A (major histocompatibility complex, class I, A)
- HPGDS (hematopoietic prostaglandin D synthase)
- HSF4 (heat shock transcription factor 4)
- IL1B (interleukin 1 beta)
- IL6 (interleukin 6)
- JAG1 (jagged canonical Notch ligand 1)
- KLC1 (kinesin light chain 1)
- KLF10 (KLF transcription factor 10)
- LOXL1 (lysyl oxidase like 1)
- MED15 (mediator complex subunit 15)
- MGMT (O-6-methylguanine-DNA methyltransferase)
- MTHFR (methylenetetrahydrofolate reductase)
- NEDD9 (neural precursor cell expressed, developmentally down-regulated 9)
- NFKB1 (nuclear factor kappa B subunit 1)
- NFKB2 (nuclear factor kappa B subunit 2)
- NOL3 (nucleolar protein 3)
- OGG1 (8-oxoguanine DNA glycosylase)
- PDLIM7 (PDZ and LIM domain 7)
- RTEL1 (regulator of telomere elongation helicase 1)
- SCYL1 (SCY1 like pseudokinase 1)
- SLC16A12 (solute carrier family 16 member 12)
- SLCO6A1 (solute carrier organic anion transporter family member 6A1)
- TNF (tumor necrosis factor)
- TP53 (tumor protein p53)
- VIPAS39 (VPS33B interacting protein, apical-basolateral polarity regulator, spe-39 homolog)
- VPS33B (VPS33B late endosome and lysosome associated)
- WRN (WRN RecQ like helicase)

Gene set: AIDS related complex
